C-reactive protein measurement
Homo sapiens, Enrichr library DisGeNET

Set type: genes associated with a disease
Resource: https://www.disgenet.org

Genes (50):
RASIP1, FTO, CRP, FADS2, GPRC6A, HECTD4, NCAN, FRK, BRAP, RORA, APOC1, CHLSN, C12orf43, SUGP1, GCKR, JMJD1C, HLX, SLC44A4, STAG1, CABP1, BMAL1, BCL7B, CETP, NLRP3, CARM1,
PTPN2, ZNF335, OASL, TREM2, ZNF536, HPN, HPN-AS1, APOE, LEPR, ABCG5, ST3GAL4, PABPC4, PLA2G15, HNF4A, LIPC, PLA2G6, DOCK4, TOMM40, HNF1A, IL6R, PPIEL, ABCG8, BAZ1B, RORA-AS1, KDF1
